GO term: positive regulation of cell population proliferation
Species: Bos taurus
Database: Gene Ontology annotations
Description: Any process that activates or increases the rate or extent of cell proliferation.
Identifier: GO:0008284
Synonyms: up regulation of cell proliferation; up-regulation of cell proliferation; upregulation of cell proliferation
Parent terms: is a regulation of cell population proliferation; is a positive regulation of cellular process
Regulates: positively regulates cell population proliferation
Child terms with annotated genes: positive regulation of mesenchymal cell proliferation (3); positive regulation of osteoblast proliferation (2); positive regulation of cell proliferation by VEGF-activated platelet derived growth factor receptor signaling pathway (1); positive regulation of fibroblast proliferation (20); positive regulation of smooth muscle cell proliferation (30); positive regulation of epithelial cell proliferation (81); positive regulation of cardiac muscle cell proliferation (8); positive regulation of glial cell proliferation (5); positive regulation of fat cell proliferation (2); positive regulation of leukocyte proliferation (70); positive regulation of hair follicle cell proliferation (1); positive regulation of cell proliferation in bone marrow (1); positive regulation of cell proliferation involved in kidney development (2); positive regulation of chondrocyte proliferation (4); positive regulation of trophectodermal cell proliferation (2); positive regulation of germ cell proliferation (1); positive regulation of cell proliferation involved in heart morphogenesis (1); positive regulation of neural precursor cell proliferation (14); positive regulation of myoblast proliferation (5); positive regulation of stem cell proliferation (13)
Aspect: biological process
Evidence codes: IBA biological aspect of ancestor; IEA electronic annotation; ISS sequence or structural similarity

Genes annotated directly (9):
- PDGFA (platelet derived growth factor subunit A): involved in, ISS; IBA; IEA
- FGF1 (fibroblast growth factor 1): involved in, ISS; IBA; IEA
- FGF2 (fibroblast growth factor 2): involved in, ISS; IBA; IEA
- MYC (MYC proto-oncogene, bHLH transcription factor): involved in, ISS; IBA
- IGF1 (insulin like growth factor 1): involved in, IEA; ISS; IBA
- FGFR4 (fibroblast growth factor receptor 4): involved in, IEA; IBA
- FGFR1 (fibroblast growth factor receptor 1): involved in, IEA; IBA
- IL34 (interleukin 34): involved in, IEA; IBA; ISS PMID:18467591
- BMP4 (bone morphogenetic protein 4): involved in, IEA; ISS; IBA

Genes annotated directly: involved in, IEA (145):
A0A3Q1M0J6, A0AAA9RTH8, A0AAA9SFY0, A0AAF6ZDH4, A0ABI0NT08, A0ABI0P1T1, ACER3, ADAM10, ADAM17, AGER, AR, ASH2L, BMP5, BNC1, BST1, CCDC117, CD47, CD86, CDKN1A, CEP131, CEP43, CHP2, CLCF1, CLEC7A, CNOT6L,
CRKL, CRLF1, CSF1R, CSF2, DDRGK1, DERL2, DLL1, EDN1, EDN2, EFNB2, EPGN, EPHA4, EPO, ERBB4, F1MP66, FBXO5, FER, FGFR2, FGFR3, FN1, FOXM1, FZR1, G3X769, GAB2, GAREM1,
GDF9, GHRH, GHRHR, GNAI2, GPER1, GREM1, GRN, HCK, HCLS1, HDAC1, HDAC2, HMGN5, HRAS, HTR2B, IL11, IL15, IL1B, IL6, IL7R, ITGB3, JAK2, KDM4C, KDR, KIF14, KIF20B,
KMT2D, LAMC2, LGMN, LOC100299783, LOC100336475, LOC132344238, LOC132344470, LOC132344482, LOC132344484, LOC132344490, LOC132344498, LOC132344500, LOC132344505, LOC132344506, LOC132344514, LOC132344518, LOC132344522, LOC132344524, LOC132344621, LOC517884, LOC528132, LOC528601, LOC617709, LOC789301, LRP5,
MAPK15, MARCHF7, MAZ, MLXIPL, NANOG, NCCRP1, NOP2, NOTCH1, NOTCH3, OSMR, PDF, PDGFC, PKHD1, PLA2G1B, POU3F3, PRC1, PRDX3, PROX1, PTGFR, PTK2, PTK2B, RELA, RPL23, RPRD1B, SAPCD2,
SDCBP, SHANK2, SHH, SIRT1, SLC35F6, SOX9, SRPK2, SSBP3, STX3, TGFA, THBS1, THPO, TMEM250, TNFSF13, TRPM4, VEGFC, WNT1, WNT2, ZNF335, ZNF703

Genes annotated directly: involved in, IEA; ISS (5):
BCAR3 EPCAM MVD TGFB1 TIMP1

Genes annotated directly: involved in, IBA (36):
- KIT (KIT proto-oncogene, receptor tyrosine kinase)
- TSC22D1 (TSC22 domain family member 1)
- FGF5 (fibroblast growth factor 5)
- BTC (betacellulin)
- FGF19 (fibroblast growth factor 19)
- LIF (LIF interleukin 6 family cytokine)
- MEIS1 (Meis homeobox 1)
- S100B (S100 calcium binding protein B)
- FGF20 (fibroblast growth factor 20)
- FGF10 (fibroblast growth factor 10)
- LEPR (leptin receptor)
- IL12RB2 (interleukin 12 receptor subunit beta 2)
- LOC529792 (cytokine receptor like factor 2)
- FGF16 (fibroblast growth factor 16)
- PDGFRA (platelet derived growth factor receptor alpha)
- FLT3 (fms related receptor tyrosine kinase 3)
- FGF22 (fibroblast growth factor 22)
- HBEGF (heparin binding EGF like growth factor)
- FGF17 (fibroblast growth factor 17)
- IL23R (interleukin 23 receptor)
- FGF4 (fibroblast growth factor 4)
- MEIS3 (Meis homeobox 3)
- PRLR (prolactin receptor)
- FGF6 (fibroblast growth factor 6)
- CUPIN1 (cupin superfamily member 1)
- IL13RA2 (interleukin 13 receptor subunit alpha 2)
- CSF2RA (colony stimulating factor 2 receptor subunit alpha)
- FGF8 (fibroblast growth factor 8)
- GHR (growth hormone receptor)
- KITLG (KIT ligand)
- FGF18 (fibroblast growth factor 18)
- IL12RB1 (interleukin 12 receptor subunit beta 1)
- IL3RA (interleukin 3 receptor subunit alpha)
- FGF23 (fibroblast growth factor 23)
- REG3A (regenerating islet-derived 3 alpha)
- RTKN2 (rhotekin 2)

Genes annotated directly: involved in, ISS (27):
CASR, CCKBR, CHRNA7, CIB1, COPS9, CSNK2A1, CXCR3, DPP4, EMP2, F2R, FABP4, IGF2, IL3, ITGB1BP1, MZB1, NPM1, OSR2, PGF, PTN, RPS6, SCX, SLC25A33, SLC25A5, STAT5A, STAT5B,
TGFB2, TIPIN

Genes annotated directly: involved in, ISS; IEA (4):
- GID8 (GID complex subunit 8 homolog)
- RAB25 (RAB25, member RAS oncogene family)
- CNOT7 (CCR4-NOT transcription complex subunit 7)
- NKX3-1 (NK3 homeobox 1)

Genes annotated directly: involved in, IBA; IEA (9):
- FGF3 (fibroblast growth factor 3)
- PDGFRB (platelet derived growth factor receptor beta)
- IL6R (interleukin 6 receptor)
- LIFR (LIF receptor subunit alpha)
- IL31RA (interleukin 31 receptor A)
- SPDYA (speedy/RINGO cell cycle regulator family member A)
- IL6ST (interleukin 6 cytokine family signal transducer)
- EREG (epiregulin)
- AREG (amphiregulin)

Further genes annotated to more specific terms (177):
A0AAF6YHR7, ACVRL1, AGGF1, AGTR1, AIF1, AKT1, ANG, ANXA1, APLN, AQP1, ATF2, BCL6, BMI1, BMP10, BMP6, BOLA-DMB, CCDC88B, CCL11, CCL26, CCL5, CCNE1, CCR3, CD276, CD28, CD320,
CD3E, CD40LG, CD6, CD74, CD81, CHRD, CLDN1, CTNNB1, DCT, DDR2, DHX9, DISP3, E2F1, EGFR, EGR1, ELANE, EMC10, EPHB2, ERBB2, ERN1, EXTL3, F3, FADD, FCRL3, FGF7,
FGFBP1, FOXE3, FOXJ2, FZD7, FZD9, GATA2, GATA6, GDF2, GJA1, GPR183, HHLA2, HMGA2, HMGB2, HMOX1, HPSE, HTR1B, ICOSLG, ID2, IFNG, IGFBP2, IGFBP5, IL10, IL12A, IL12B, IL1A,
IL21, IL23A, IL2RA, IL4, IL7, INS, INSM1, IRS2, ITGA4, JCAD, JUN, KAT7, KDM1A, LEF1, LEP, LHX2, LRP2, LTF, LYN, MEF2C, MEF2D, MEGF10, MEIS2, MIR320A-1, MIR320A-2,
MMP12, MMP2, MMP9, MYDGF, NAP1L1, NCKAP1L, NMB, NMBR, NME1, NME2, NODAL, NOTCH2, NR2E1, NR4A3, NUS1, OCSTAMP, ODAM, OSR1, P2RY6, PAX2, PDGFB, PDPK1, PHB1, PID1, PIK3CD,
PLAG1, PLCG1, PLXNB3, PML, PPARD, PPP1R16B, PPP3CA, PRKCA, PRKCH, PRKCI, PRKD1, PRKD2, PTPN22, PTPRC, PTPRN, PYCARD, RASAL3, RASSF10, RREB1, RTN4, SAAL1, SASH3, SCG2, SERPINF2, SIRT6,
SIX2, SMARCD3, SP1, SULF1, TBX2, TBX20, TERT, TFRC, TGFBR1, TGM1, TLR9, TMIGD2, TNFAIP3, TNFRSF13C, TNFSF4, TNFSF9, TRAF6, TYK2, VAV3, VEGFA, VSTM2A, WNT5A, XBP1, YAP1, ZFPM2,
ZNF580, ZP3
